Phenotype: adult olfactory receptor neuron Or10a
Species: Drosophila melanogaster
Database: FlyBase phenotype annotations (phenotypic class, or the anatomical structure affected)
Description: Adult olfactory receptor neuron (ORN) that expresses Or10a and the gustatory receptor Gr10a (Fishilevich and Vosshall, 2005). Its dendrite transduces signals from antennal basiconic sensillum ab1 and it responds to esters (Benton et al., 2025). Its axon innervates antennal lobe glomerulus DL1, bilaterally (Benton et al., 2025). It develops from an Naa precursor (Benton et al., 2025). There are approximately 35 of these cells in females and 25 in males, on each side (Grabe et al., 2016; Benton et al., 2025).
Identifier: FBbt:00067013
Synonyms: adult ORN Or10a; odorant receptor neuron Or10a; ORN (Or10a); ORN ab1D; ORN_DL1
Parent terms: is a antennal olfactory receptor neuron of basiconic sensillum; is a bilateral antennal lobe receptor neuron

Genes whose perturbation gives this phenotype (2):
- ham (hamlet): ham<1> (somatic clone) PMID:22197833
- psidin (phagocyte signaling impaired): psidin<1> (somatic clone) PMID:23152593
